Organism: Canis lupus familiaris
Source: Gene Ontology annotations
Aspect: biological process
Evidence codes: IBA biological aspect of ancestor; IEA electronic annotation

Genes annotated directly (1):
- AIRE (autoimmune regulator): involved in, IBA; IEA

GO term: peripheral T cell tolerance induction
Tolerance induction of T cells in the periphery, in this case, any location in the body other than the thymus.
Identifier: GO:0002458
Synonyms: peripheral T lymphocyte tolerance induction; peripheral T-cell tolerance induction; peripheral T-lymphocyte tolerance induction
Parent terms: is a T cell mediated immunity; is a peripheral tolerance induction; is a T cell tolerance induction
